Gene set: increased density of long bones
Species: Homo sapiens
Database: Harmonizome dataset GWASdb SNP-Phenotype Associations
Description: An abnormal increase in the bone density of the long bones. (Human Phenotype Ontology, HP_0006392)
Link: http://jjwanglab.org/gwasdb/gwasdb2/gwasdb2/go_trait/HP:0006392
Set type: phenotype
Association: gene-phenotype associations by manual GWAS curation
Measurement: genetic association by data aggregation from genome-wide association and other genetic association studies

Genes (365):
HLA-DRA IL23R STAT4 TSBP1 LPP ATG16L1 NOTCH4 TNXB BLTP1 OTUD3 ATXN2 ITGAM HLA-DPA1 ERBB3 BAG6 TAP2 MCCD1 CARINH HLA-F-AS1 EHMT2 CLEC16A HLA-DMB C2 NAA25 CD58
NKX2-3 ETS1 CTSH HLA-DQA2 HLA-DQB2 HLA-DRB4 IL13 EVI5 TAGAP ZGPAT CFB TRAF1 TNFRSF1A TNFSF14 AHI1 TNPO3 LACC1 BTNL2 PUS10 TNIP1 HLA-DQA1 TNFAIP3 GSDMB CEP43 MST1
MMEL1 BACH2 GLIS3 ANKRD55 CD86 SIRPG IL2RA HLA-DMA CCR6 CD69 IFIH1 PRKD2 CYP24A1 METTL1 CDSN PSORS1C1 POU5F1 CTLA4 CBLB STAT3 SP140 PTPN2 TNFSF15 TCF19 SLC30A7
KIF1B BANK1 RNF5 BRD2 NCOA5 SPRED2 PPT2 CDKAL1 ZMIZ1 STAT2 LOC100506459 ITLN1 JAZF1 INAVA ATXN2L AGAP2 HORMAD2 SBNO2 DHX16 ICOSLG AGER TIMMDC1 MALT1 CD247 CD6
IGF2 PHRF1 DKKL1 MAPK1 ZNF767P SKAP2 ICOS RNASEL HLA-DPB1 PXK PLEK PVT1 ARHGAP31 CD40 CLECL1 CD226 SPATA2 MPV17L2 MERTK C6orf15 ADAD1 SLC15A2 UBASH3A BATF CIMAP1B
IL7R CTNNA3 MLANA ZFP90 LOC100506047 SLC44A4 IL17REL MACIR FAM107A HLA-F RPS6KB1 KCNMA1 ZBTB46 MANBA SOX5 PRRC2A HSPA1L WHR1 MGAT5 EPS15L1 SKIC2 HCG22 HACE1 PRKRA SPEF2
LOC100294145 NELFE SAE1 AK5 SUMF1 MSH5 MPHOSPH9 MYNN SNHG28 TMEM39A CLSTN2 SYK GRB10 ARHGEF10 GPC5 PVR ZNF433 KIF21B VAV2 TRIM31 KANK1 MUCL3 LINC01551 ASAP1 PDZRN4
CSMD1 LEKR1 NDFIP1 DNAJB11 RAPGEF5 RPL5 RREB1 RELN FCRL3 NRXN1 MOG C1GALT1 ALPK2 TRIM2 EGFL6 CHST12 PLCL2 NLRP11 CARMIL1 SLC24A3 TIAM1 TOGARAM2 TLL1 PCSK5 YWHAG
MET AXDND1 OPCML TG KPNB1 IL12A LOC100506023 NCKAP5 GPR75-ASB3 SAMD12 VTI1A POPDC3 POU2F3 FHIT DDX39B IMMP2L HSDL1 ETV6 CDH18 PCDH7 DYSF DIPK1A ELMO1 ERBB4 PHACTR2
HS6ST3 TRIM10 HDAC9 SDCBP2 NXN TBC1D4 CLDN14 RNF213 PARD3B TNKS SMAD3 EFNA5 APBB1IP MCTP2 CNDP2 GRM7 DGKQ DPPA2 PKIA HEMK1 RBMS3 CCHCR1 MAML3 GATC CYFIP1
NKAIN2 ALDH1A2 EVA1A HSD17B2 CD300A ZNF423 NSD1 CASK COL27A1 SLIT3 NPHS2 DENND1A ERG TGFBR3 LRRC4C PSORS1C2 ANKRD26P3 GRIK1 NRG1 GALNT17 CTNND2 STX8 E2F5 MAGEB10 TNP2
RBFOX1 TRAPPC9 ST6GALNAC3 LOC388210 CACNA2D1 CPVL MUC22 PTCHD1-AS CPE KSR2 ARHGEF12 CADM2 MUC21 SYN3 ZBTB20 CRACD CPNE4 AACS RIN2 BABAM2 ARHGEF3 TRIM26 ASB3 APOM DNAAF4
A2ML1 PLXNA2 CNTN6 ROBO2 OSBP2 NCF4 IL6 EPHA6 SFSWAP LOC158435 RPS6KA1 ARHGAP17 PPP3CA ZFP69 IL7 RAB3B HNRNPLL RRP1B ALK ARMC9 GFI1 AGBL1 KDM4C TSPAN16 IRAK2
GRIK4 GIMAP1-GIMAP5 DSCAML1 NOL10 TENM4 CENPM AGPAT1 CHODL RSPO2 NPAS3 C1QB SUSD3 DOCK2 SORBS2 CADPS2 FBXO32 USP8 HPGDS DNM3 LRRK1 UNC5B PTGER3 CTNNA2 ICAM3 PDZD2
CDH11 TTYH2 IL12RB2 HAPLN1 COL25A1 PAK5 TAFA1 MXD1 HDGFL3 DIAPH1 CYB5B LOC440600 KLRB1 DSCAM STK39
